Organism: Caenorhabditis elegans
Source: WormEnrichr library GO Biological Process GeneRIF
Set type: genes linked to the term through PubMed papers that mention both

Genes (11):
- apy-1 (Apyrase apy-1)
- car-1 (Protein LSM14 homolog car-1)
- cas-1 (Adenylyl cyclase-associated protein;C-CAP/cofactor C-like domain-containing protein)
- dcap-1 (mRNA-decapping enzyme 1)
- emr-1 (Emerin homolog 1)
- lem-2 (LEM protein 2)
- mbk-2 (Dual specificity tyrosine-phosphorylation-regulated kinase mbk-2)
- nud-1 (Nuclear migration protein nudC)
- rab-5 (small monomeric GTPase)
- rabx-5 (Rab5 GDP/GTP exchange factor)
- tpst-1 (Protein-tyrosine sulfotransferase A)

Gene list: regulation of organelle organization (GO:0033043)
